# CHEMBL1996510

Organism: Homo sapiens
Source: DSigDB
Evidence: kinase inhibitor profiling, Roche panel

Targets (1):
- PRKCQ (protein kinase C theta): Ki 0.316228 nM
